Necrotizing encephalopathy, infantile subacute, of Leigh
Homo sapiens, DisGeNET, curated associations

UMLS: C2931891
Class: Disease or Syndrome

Associated genes (36):
- BCS1L (BCS1 ubiquinol-cytochrome c reductase complex chaperone): score 0.30; CLINGEN; 6 papers
- COX10 (cytochrome c oxidase assembly factor heme A:farnesyltransferase COX10): score 0.30; CLINGEN; 7 papers
- COX15 (cytochrome c oxidase assembly factor COX15): score 0.30; CLINGEN; 6 papers
- NDUFA1 (NADH:ubiquinone oxidoreductase subunit A1): score 0.30; CLINGEN; 10 papers
- NDUFA2 (NADH:ubiquinone oxidoreductase subunit A2): score 0.30; CLINGEN; 9 papers
- NDUFA9 (NADH:ubiquinone oxidoreductase subunit A9): score 0.30; CLINGEN; 5 papers
- NDUFA10 (NADH:ubiquinone oxidoreductase subunit A10): score 0.30; CLINGEN; 5 papers
- NDUFS1 (NADH:ubiquinone oxidoreductase core subunit S1): score 0.30; CLINGEN; 12 papers
- NDUFS3 (NADH:ubiquinone oxidoreductase core subunit S3): score 0.30; CLINGEN; 10 papers
- NDUFV1 (NADH:ubiquinone oxidoreductase core subunit V1): score 0.30; CLINGEN; 10 papers
- NDUFS4 (NADH:ubiquinone oxidoreductase subunit S4): score 0.30; CLINGEN; 12 papers
- NDUFS8 (NADH:ubiquinone oxidoreductase core subunit S8): score 0.30; CLINGEN; 9 papers
- NDUFV2 (NADH:ubiquinone oxidoreductase core subunit V2): score 0.30; CLINGEN; 2 papers
- PDHA1 (pyruvate dehydrogenase E1 subunit alpha 1): score 0.30; CLINGEN; 8 papers
- SDHA (succinate dehydrogenase complex flavoprotein subunit A): score 0.30; CLINGEN; 8 papers
- SURF1 (SURF1 cytochrome c oxidase assembly factor): score 0.30; CLINGEN; 9 papers
- SUCLG1 (succinate-CoA ligase GDP/ADP-forming subunit alpha): score 0.30; CLINGEN; 9 papers
- SUCLA2 (succinate-CoA ligase ADP-forming subunit beta): score 0.30; CLINGEN; 13 papers
- SCO2 (synthesis of cytochrome C oxidase 2): score 0.30; CLINGEN; 7 papers
- LRPPRC (leucine rich pentatricopeptide repeat containing): score 0.30; CLINGEN; 8 papers
- FARS2 (phenylalanyl-tRNA synthetase 2, mitochondrial): score 0.30; CLINGEN; 7 papers
- ETHE1 (ETHE1 persulfide dioxygenase): score 0.30; CLINGEN; 10 papers
- UQCRQ (ubiquinol-cytochrome c reductase complex III subunit VII): score 0.30; CLINGEN; 2 papers
- TACO1 (translational activator of cytochrome c oxidase I): score 0.30; CLINGEN; 3 papers
- TTC19 (tetratricopeptide repeat domain 19): score 0.30; CLINGEN; 8 papers
- PTCD3 (pentatricopeptide repeat domain 3): score 0.30; CLINGEN; 3 papers
- FOXRED1 (FAD dependent oxidoreductase domain containing 1): score 0.30; CLINGEN; 6 papers
- IARS2 (isoleucyl-tRNA synthetase 2, mitochondrial): score 0.30; CLINGEN; 4 papers
- NDUFA12 (NADH:ubiquinone oxidoreductase subunit A12): score 0.30; CLINGEN; 3 papers
- NARS2 (asparaginyl-tRNA synthetase 2, mitochondrial): score 0.30; CLINGEN; 2 papers
- SLC19A3 (solute carrier family 19 member 3): score 0.30; CLINGEN; 10 papers
- GFM2 (GTP dependent ribosome recycling factor mitochondrial GFM2): score 0.30; CLINGEN; 4 papers
- GFM1 (G elongation factor mitochondrial 1): score 0.30; CLINGEN; 6 papers
- NDUFS7 (NADH:ubiquinone oxidoreductase core subunit S7): score 0.30; CLINGEN; 7 papers
- PET100 (PET100 cytochrome c oxidase chaperone): score 0.30; CLINGEN; 4 papers
- PET117 (PET117 cytochrome c oxidase chaperone): score 0.30; CLINGEN; 3 papers
